Set: fatty acid β-oxidation (unsaturated, odd number)
Species: Homo sapiens
Database: Harmonizome dataset HumanCyc Pathways
Description: A fatty acid beta-oxidation pathway by which fatty acids having cis-double bonds on odd-numbered carbons are degraded. In this pathway, a cis-3-enoyl-CoA is generated by the core beta-oxidation pathway, and then converted to a trans-2-enoyl-CoA, which can return to the core beta-oxidation pathway for complete degradation. Fatty acid beta-oxidation begins with the addition of coenzyme A to a fatty acid, and ends when only two or three carbons remain (as acetyl-CoA or propionyl-CoA respectively). (Gene Ontology, GO_0033541)
Link: http://humancyc.org/HUMAN/NEW-IMAGE?type=PATHWAY&object=PWY-5137
Set type: pathway
Association: protein-pathway associations from curated pathways
Measurement: association by literature curation

Genes (3):
- ECI1 (enoyl-CoA delta isomerase 1)
- ECI2 (enoyl-CoA delta isomerase 2)
- EHHADH (enoyl-CoA hydratase and 3-hydroxyacyl CoA dehydrogenase)
